# NONHSAG043230

Organism: Homo sapiens
Source: miEAA, NPInter mature

microRNAs (7):
- hsa-miR-365b-3p
- hsa-miR-186-3p
- hsa-miR-155-3p
- hsa-miR-365a-3p
- hsa-miR-143-3p
- hsa-miR-532-3p
- hsa-miR-6088
